HCC1576
Homo sapiens, Harmonizome dataset Klijn et al., Nat. Biotechnol., 2015 Cell Line Gene Expression Profiles

cell line derived from adrenal (Klijn et al., Nat. Biotechnol., 2015)

Set type: cell line
Association: gene-cell line associations by differential expression of gene across cell lines
Measurement: gene expression by RNA-seq

High expression (917):
SENP3, PSMD12, PSMA2, TPGS1, CENPI, TMEM220, SEH1L, RPP40, MRPL32, CTPS1, DERL2, TCEAL1, PTPN2, LOC100288181, EBNA1BP2, SLC30A1, PSMB6, HSF2BP, MORF4L2, MYO1C, SRR, EIF4A1, OVCA2, EMC6, CTNNAL1,
SLFNL1, TSR1, LOC100268168, SMIM13, PPP4R1, LY6K, HERC4, MYBL1, BIRC2, TIMM22, CDC34, METTL16, MRM3, MTCL1, PFN1, SENP3-EIF4A1, UTP18, CRK, PRR11, GNAL, MATCAP2, WRAP53, NOL7, TRIP12, ABCF1,
STIL, PIMREG, MPDU1, RALBP1, MEIOC, TWSG1, ZBED11, SCO1, STK38, SLC30A6, NLN, ELAC2, SLFNL1-AS1, WDR18, TLCD3A, RPL26L1, PSMB2, ORC3, CDC20, RPAIN, MAP7D3, ALS2, CTDNEP1, SNRNP40, CFAP184,
MAP2K4, GPS2, MAP3K14-AS1, PAK1IP1, DPH1, RRP36, NCBP3, SPAG7, DAGLB, RPL7L1, NUP153, RNF126, SMG8, SNORA67, ZMYM1, ANLN, GEMIN4, TAF1B, ZDHHC18, PPIF, AGO3, SPIRE1, COPS3, BSG, PALS1,
CLSPN, DNAJB12, SMS, PIGL, MAP3K14, TGFBR1, SMCR8, PAFAH1B1, MAIP1, ANTXR1, FKBPL, C10orf55, PSMD13, CNN2, ATL3, NEK10, SGPL1, KIFBP, FAAHP1, ECD, PRIM2, PSMC1, CFAP57, FLII, NUP88,
ZNF674, RSPH9, DLGAP1-AS2, CEP76, SPECC1, USP14, DPH2, MYBBP1A, KIF2C, PLAU, TACO1, ZNF594, PSMD1, TRIM6, SLC25A35, CEP112, TMEM11, ACTN1, ERBIN, MAEA, ATG5, NOL10, LRRC41, AURKB, PSMC6,
ANPEP, TBP, BYSL, CTNS, SGTB, KIF4A, LOC100289092, TLK2, C1QBP, BTD, KPNA6, SNRPC, GLOD4, DNAJC9, PSMC5, TUBB6, ERCC2, RANGRF, DDX56, PSMB1, CYB5D1, RNASEK, BIRC3, WDR4, RIPK1,
RNF216, TEX56P, VPS26A, PELP1, PEMT, RAD51C, PSMD14, NUAK2, MRPS23, B4GALT4, RUVBL2, EIF2B3, BAG2, RIOX1, AZIN2, VPS53, GTF2H1, NOL11, EIF5A, HYI, PGBD1, CCDC148, INPP5K, UBE2V2, FANCE,
TAF13, CDYL, DRG2, MPPE1, RNF216P1, FXR2, CAP1, URGCP, SHPK, SMURF2, SNW1, POLR2B, SLC7A5, SETD9, PEX6, ZZEF1, TCP11L1, PRKCE, PTRH2, PFAS, HASPIN, PRPS1, SIRT1, MMGT1, DHX33,
RIC8A, PRPF8, NEK2, MAMSTR, CNTROB, MAP3K20-AS1, SNORD50B, CHAF1B, SMARCAL1, C2orf69, LRRC37A3, TP53, APLF, PITPNA-AS1, RAB12, KCMF1, LACTB, VAPA, ZNF880, RELB, TMEM234, RPF2, PNO1, RABIF, TXLNA,
FTSJ1, ANXA7, TRIM37, KPNA2, AFG1L, CEP192, DDX21, CALM2, RPA1, TIMM17A, RABEP1, MICA, ZMPSTE24, UTP14A, UTP15, ECI2, ECPAS, ERLIN1, PHF23, DHX16, YRDC, AIRIM, CEP55, ZNF732, ZNF326,
KIF18A, PPIL1, RNASEK-C17orf49, MBOAT1, RAD54L, AIMP2, VTA1, NFYC, SNX14, ELOVL5, LHX4, MALSU1, AXL, LOC100506562, NOC3L, MYLK4, TOE1, HACD1, TBCE, RNF167, PPME1, GTPBP4, FAM161B, POLR2E, EIF3B,
WDR46, IGFBP7, RBKS, UBE2G1, LINC02901, P2RX5-TAX1BP3, COX10, TGFB2, TCEAL3, AIFM2, TCEAL4, STAMBPL1, CEP43, PRX, FCF1, MIER2, RAD23B, PTBP1, ASNSD1, KLHL7, HPS5, HAT1, NAPG, PSMC4, ASCC1,
PHF10, LEPR, WDR75, GPATCH2, GNL3L, ZC3H14, SNORD49A, AKAP10, MIR4745, NUP160, FABP5, LANCL2, CLTC, CCDC150, TTC27, LCOR, SMAD2, LINC02693, IPO13, NFYC-AS1, TRABD2A, COXFA4L3, CCHCR1, PRPF4, GRWD1,
CSRP1, DDX42, FANCC, TAX1BP3, NFKB2, RUFY2, EID3, MIS12, RAB42, SPIDR, POLRMT, CD44, COIL, PSEN1, ERCC6L, LSM10, METTL2A, PMP22, TEX2, SMIM12, HHAT, KNSTRN, MSANTD3, SHLD2, LINC00667,
DNAL1, EXOSC2, EEF1E1, PKN2, LEMD2, PTPRF, PKP4, BATF3, C8orf58, ZNF410, RABEPK, RFLNB, KRABD4, TOR1A, TFAP2E, AMZ2, ITGAE, ANKFY1, KCTD11, FSTL1, TARS3, CHST7, AP3B1, FSTL3, VAMP7,
HCCS, GPATCH4, FKTN, HUS1, PBX4, GCNT2, PSMB7, TRIM39-RPP21, TRIM6-TRIM34, LOC100507554, SLC3A2, TVP23B, CHMP1B, SLAIN2, TPRKB, CGRRF1, MAP3K3, NFU1, LOC390806, PPIH, LIMA1, BTRC, HYLS1, ALKBH1, PDE8A,
SERTAD2, NEDD4, SH2D4A, SH3BP4, DLGAP1-AS1, MRPS18B, ATE1OSP, MAP2K3, EIF2B2, ZMYND11, ZSCAN26, SLIRP-OT1, SLC36A4, CENPL, LOC440028, C16orf46, SLC29A1, AFG3L2, RRP15, AGFG1, TAF9, FTSJ3, ZC3H15, USP32, CDCA8,
DDX39B, OLA1, URGCP-MRPS24, IFT54, AVPI1, NTN4, ASAP2, DENND5B, RRP12, RAP2C, PEF1, GTF2H4, FEZ2, ACOT9, KIF1C, LY6G5B, NCEH1, VBP1, ADPRS, NDUFV2, GTF2H2, RRP1, SHBG, MED31, ATG9A,
ATP6V1G2-DDX39B, IMPA2, SNORD101, LOC100129033, NUP35, RNF25, ZBTB2, NUTM2A-AS1, GTF2H2C_2, CCDC86, FRYL, LRRC8D, WAPL, AFAP1, CFL2, MRPS15, TIMM8A, TAGLN2, PRR5L, MMS22L, TBC1D1, PARPBP, SUV39H1, ZFR, NFKBIE,
MARCHF3, CIBAR1, MTO1, YWHAE, CRYZL1, DDIAS, ABL2, R3HDM1, NDEL1, UACA, BSDC1, MCM10, FAM53A, HYCC1, RMND1, SGO2, R3HDM4, PGBD3, MED11, TNFRSF6B, DNAJC25, NXN, NRAS, OGDH, STEEP1,
TRIM39, OGFRL1, ISCA2, P3H1, MIR324, LIN52, HECW2, RPS6KB1, RAB31, NT5E, KIAA0753, ZNF154, SP3, MAP3K20, MRPL33, IFNAR1, USP39, DRC10, UBXN2A, USP6, PLS3, CCDC102A, WNT5B, TEAD1, MTMR4,
SNORA5A, SUPT4H1, ANKRD12, BTN2A1, GPR137, STAM, EIF3I, TYSND1, NHEJ1, GNMT, SPATA17, CEP57L1, FOXN3-AS1, CCT6A, ATG10, NCOR1, L1CAM, OPA3, MBTPS2, MSH3, RPP30, UTP11, MCUR1, MSTO1, BMPR1A,
MOK, ANKRD28, POMT2, THOC1, VDAC2, CCDC13, PPP2R5D, SH3GLB1, PARD3B, MIR22HG, POLG2, C7orf25, STARD3NL, PRXL2C, HSPA14, TMEM259, NOCT, GNL2, SOAT1, BDNF-AS, NUCLEOLIN, MRPS24, LAPTM4A, TOR1B, IL11,
SNORD52, E2F3, LIMS2, TMEM256-PLSCR3, SLC2A6, SUPT3H, SF3A3, ACSL4, GPATCH2L, PALS2, ABL1, WWC2, EEF1E1-BLOC1S5, LINC01547, TPM3, EFNA1, DDX47, USB1, CUTA, BOK, PLAA, USP22, PEX39, STX8, BZW1,
TRAPPC4, LAMP3, TMEM217, POMGNT1, CDC5L, C9orf40, TVP23C-CDRT4, STRADA, TSSC4, GRPEL1, DHRS7B, TRAPPC1, XRCC5, NUP62, NIF3L1, TYMP, TNPO1, ABT1, ILK, DDX3X, MRPS18C, MIR3656, CDRT4, KYAT3, CUL4A,
CMPK1, SVBP, ARHGEF19, SMC2, ACOT2, METAP1D, VRK2, TANC2, CTC1, ADAMTSL4, MNAT1, PMCH, PTCHD3P1, RNASEH1, ZPR1, TAF11, NKAP, LSM5, RPP21, PPP2R1B, MRC2, MIMS1, ARHGEF28, LOC100506379, AREL1,
C11orf68, DCLRE1A, CSNK2B, SLC35B3, RNF8, UAP1, TRAPPC3, LOC100507437, PSMA1, RAPH1, FTX, TSLIG1, PGRMC2, CHML, MAK, ERCC6L2, BDNF, MIR877, MAP6D1, CCT3, DNAAF10, CFAP45, SOD2, PSMA5, SBDSP1,
SCD5, ZFYVE28, TENT5B, PSMG2, NRDE2, KRABD2, ADPRM, GRAMD1B, HCG18, GEMIN6, SLX9, LOC100505942, PLAC8, ACTR1A, WDR43, CD83, PRDM11, ZNF702P, PARP3, GTPBP6, SNORD65, BAD, SMNDC1, IFT74, PSMB5,
RTBDN, PCGF6, OXTR, AP3M1, VTI1A, TRAPPC13, PCNX4, VMP1, RPS6KC1, SMG6, TSEN34, XPO5, TMEM256, ACOT1, SZT2, POLH, TVP23C, NRBP1, MKNK1-AS1, PIPSL, PTGDR2, MRPS18A, FASTKD2, VESTAR, VCL,
MPZL1, GTF2H2C, PRKDC, TRPC1, SNAPC2, BRIP1, ZNF350, PRPF31, ELP5, DNAJB6, SMYD4, LYRM2, MGARP, NUDCD1, EVA1B, GPKOW, EXO5, ASMTL, MRPL19, SNORA65, DHX9, RTEL1-TNFRSF6B, FMNL1, MRPS17, TMEM150C,
PLCB4, LOC642852, FZD2, PTCD2, PTP4A2, CUL3, POLR1G, HEATR6, PPCS, COLEC11, FLNA, ADM, ADGRG6, EPG5, UBE3D, SERPINB6, WDR62, CFAP210, EIF4G2, USP46-DT, HNRNPH3, CEP135, ZNF674-AS1, UBE2D4, SNORD50A,
RAD18, LOC100506639, FJX1, MRPL50, PKD2L2, CENPO, PPP2R3B, CENPF, CAPN11, PLSCR3, YJU2, TRPV1, MRPS2, CNOT9, SNORA70, UHMK1, MMACHC, ZSCAN20, VCF1, EPAS1, SAMD4A, EIF2S1, MIR4737, DCAF4, TRMT2B,
DKC1, ZMYM6, ALG2, IPO5, KIF13A, MRPL9, PNMA2, KLC3, TOR1AIP1, PDE4D, ZSCAN12, SNORA5C, RASD2, SHC1, COX11, CERS5, MMADHC, DRAM1, CSGALNACT1, KASH5, SYT15, SLC26A2, NFYA, LOC100507156, PPP3CB,
COPS8, TOMM40, PRPF3, UEVLD, PITRM1, FRMD6-AS1, CDH4, INTS7, HOMER3, ZCCHC17, HECTD2, TYMS, KDM4A-AS1, PMS2P9, NDC80, CHEK1, MYOM1, RBM3, PTPRM, PFN4, MAP7D1, MARCHF5, MIEF2, FAM86EP, METTL8,
WDR20, INCA1, ADCY10, MSANTD2, LOC100506314, MED13, TEDC1, GMFB, MKNK1, ENOSF1, ZKSCAN3, DYNC1LI1, BABAM2-AS1, SRP72, ZNF718, RGS20, CHM, GNAI3, PDCD2, PQBP1, NELFE, PRMT5-AS1, ING5, NHLRC2, TSPOAP1-AS1,
C1orf216, TRIM62, SH3BP5L, MRPL2, SAE1, INO80B, CLUH, PTPN21, PLD2, ZMYM4, GNA12, KLHL41, ZSWIM7, CDKAL1, YES1, RAP1GAP2, LOC100129215

Low expression (665):
WBP2, XPO4, PPP6R1, IL17D, LOC284023, IFT88, PUM3, VPS39, EEF1AKMT1, ANP32A-IT1, FUT2BP, RDH13, PHF12, INSIG2, ZMYM5, ZFP62, FLJ44635, SEL1L3, ARMC7, SCAMP5, MEF2A, LRRC8B, COG3, TBX6, NLK,
RBL2, WASH2P, ZNF516, HEXA, ZFP64, ABCC6, AKAP11, CBX4, TCP11L2, CISH, INTS6-AS1, LNX1, ZMYM2, WDR44, MAST4, SLC41A3, SHMT2, ASIC1, SPAG8, MKNK2, ACTR1B, PSPC1, LOC283693, CRYL1, NPR2,
YIPF2, TMTC2, EEF2K, ACTR3C, TPT1, RELL2, RUNDC3A, CBX8, TBC1D8B, FHIT, CCNP, DENND4A, ANKRD65, LPCAT3, NNT, MBD6, ZNF740, N4BP2L2, SNN, FAM87B, MEGF11, OCEL1, ING4, NELFCD, TMEM266,
COG6, MDH2, RARB, OSBPL2, ZNF710, TMEM59, SLX1A, LMBR1L, ZNF554, MIR423, UBA3, OAS1, PROSER1, COX5B, TMEM243, CIAO1, C22orf39, LOC100507258, LOC728743, BLTP2, PPIP5K1, MIEN1, NDUFA5, CC2D1A, SLC35E2A,
PAIP2, R3HDM2, SLC26A5, TMEM229B, LOC100270804, PAN3, STON2, ERMP1, AVIL, ITM2B, UBE2O, MMAB, TNFRSF21, RAB3A, ANKHD1-EIF4EBP3, GUSB, C19orf25, NF2, TMF1, EXOC3L1, TNS1, LDLRAD1, PARP11, CGGBP1, CDKN1B,
MPZ, DTX3, ERP29, POLR1D, PEX12, CFAP61, ATP1A1, STPG3, RNA28S5, HCST, GIT1, FLOT2, ANKHD1, ZCRB1, CTSC, DHRS13, SLC4A9, TMEM198B, TMCO6, DHRS12, HOOK2, FBXO41, TFDP1, MPZL3, DENND4C,
SAP18, RN7SK, TMEM86A, DNAL4, FIS1, MANSC1, ELF1, UNC119B, SERPINE3, OGFOD3, GRIN2C, LOC100506606, SUZ12P1, PLCL2, MED4, OS9, LNX2, ZNF608, LPCAT4, RAB5B, ZMYND8, PGAP3, ACACA, LSM14B, PLXNB1,
B4GALNT3, EGF, SMARCC2, ARHGAP24, RPLP0P2, KDM4C, BDH2, ANKRD13B, STAP2, IFT20, CDKN2D, ARAP2, SUZ12, SSPOP, LSM8, LEMD3, INHBE, PPP4R2, MARCHF9, RAB40B, ARHGEF26, BAHD1, MT-TK, RALGAPB, DIAPH2,
IRF5, ATP8A1, RSBN1L, ATP1A1-AS1, KIAA0040, PDS5B, EPB41, CD101, GPATCH8, SPAG5-AS1, FAM162A, FAM222B, NCKAP1L, SLC60A1, SIRT2, LOC100506472, UBC, B3GAT3, SPG11, PIGS, ARF5, MED12L, CHMP4B, NPIPA3, RBCK1,
GID8, CNOT8, CREB3L2, ACE, NHLRC3, LRRC34, IL12RB2, RARRES1, PHF13, UPF3A, FRAT1, LOC100507656, COBLL1, ANAPC5, MYH16, DNMT3A, SEC24B-AS1, N4BP2L1, KLHL12, N4BP2L2-IT2, FAM117A, MT-TH, C3orf38, DND1, COXFA4L2,
ASB8, CACNA1I, PLPP6, LETM2, IRF2BP2, TBX10, TTC3, TBL1XR1, PLEKHB1, MT-ATP6, CXXC5, BACH2, LINC00265, LRCH1, SLC37A4, CTDSP2, PBXIP1, MARF1, GRAMD4, DENND6B, VMA22, AKR7A2, IQGAP2, KMT2E-AS1, THAP9-AS1,
SMARCA4, EGR2, MGC16275, LYPLA2, MYB, PDPK1, MT-ATP8, RPS6KL1, KBTBD6, RFXAP, FBXL22, TLE5, INTS8, ALAD, ITPKB, ATP5F1D, LOC729737, KLF9, SLC9B2, SLC7A8, COX6B1, MIR4700, PPP1R27, DEPP1, ZNF792,
NAT9, NBAS, ZDHHC20, MICU2, TMEM198, EPHA4, ADNP, MT-TG, FERMT1, LOC645405, RCBTB1, BCDIN3D-AS1, MYO1D, SNORA71E, NIM1K, ABCB9, ZNF490, KANSL3, ULBP3, PCDHB9, ANAPC11, NUDT21, KMT2C, ZNF133, KYAT1,
SCARNA17, ZNF815P, GNAS, USP30, NDRG4, TEN1, PLAAT4, STAT2, PLXNB2, ORMDL3, H2BC7, TMEM74B, TRIB3, STK11, SPATA2, TMEM232, FCSK, ABLIM1, PKD1L3, STOML1, GABPB1-IT1, PCIF1, PAN2, HILPDA, TMEM94,
KLHL9, BICDL1, NORAD, AKR1C3, ATXN7, LONP1, LOC400590, MTAP, MT-ND6, REEP1, FDXR, INSIG1, SMDT1, MCEE, FAR2, SUPT6H, DHDH, MYO18A, GBP2, SUPT20H, CNPY2, MTIF3, PPP1R12B, FCRLB, NSUN5P1,
SP1, SNX1, MBNL3, TSLIG3C, TCN2, NCOA6, WDR83, TMC6, RPRD1B, TSPAN31, TMEM230, ZNF654, TBXAS1, PRDX5, MT-TR, CRELD1, DIDO1, RGS14, ENTPD3-AS1, ZC3H13, BAZ2A, HERC1, CPED1, VPS9D1-AS1, TASP1,
TM2D3, PDK1, PXMP2, LBH, PTGFRN, CYP3A7, LRRC61, LOC100288798, LYRM9, ALPK1, RNF168, SLC35E2B, GRN, LOC143666, AACS, NOL4L, INTS6, YPEL2, PARP16, COX7C, FNDC8, STX16, PEX26, CNNM4, NUFIP2,
ETV7, LOC100129104, MPND, CYP3A5, S1PR2, GABARAPL2, SAP30L, GPI, DNAJC5, NAPEPLD, OSBPL7, SUDS3, ATP5MF-PTCD1, RPN2, RAPGEF5, CFAP221, STAC3, MVK, GPT2, ACSBG1, GTPBP1, NDUFA13, WSB1, HBP1, GGA3,
MSL2, ACVR1C, CCDC136, ZNF703, TMCC1, MIPEPP3, SIAH2, TMEM140, MIR1282, LINC00957, PEX5, RALY, IRAK4, RANBP6, MSL1, RBM33, ADCY7, HDAC5, OAZ1, UBL5, SLC25A39, FAM219B, NUDT4, SLC25A26, RPS6,
NUBP2, LINC00652, HGD, MAN1C1, PGS1, H3-3B, GATAD1, SERF2, AMN, STRIP2, LOC100507412, PTPRCAP, RHBDD2, USF3, IFT46, EIF4EBP3, PDIA5, ENTPD3, CHAMP1, LOC441242, ALKBH4, NAA16, CELSR2, LOC100287497, ATP5PD,
VWA8, UBE2B, ELL3, CEP120, CCDC152, MT-CO1, AGFG2, FBXL20, TRAF4, SPTBN2, L3MBTL3, TAF4, ZSWIM3, GGA2, TMEM8B, TRAF7, UCKL1, SMIM5, RASSF5, SCARNA9, GTF3A, CAMK2N2, CLSTN3, PMEL, RNF44,
OAS2, SELENOO, AKR7A3, MPI, SLC35H1, UNK, PCBP2, ANXA9, P4HB, UQCRQ, LOC100508782, ALDOC, PTPRG-AS1, PIP4K2C, ZNF768, MYH7B, PRMT2IP, LOC100506354, RHOT1, ALDH2, GRB2, KIF21B, LEAP2, STPG3-AS1, PPDPF,
LILRB3, SESN2, PKIB, COG5, ZNF398, MROH6, ULBP2, COX5A, FRMD4B, DCTN2, KBTBD7, MAU2, FASN, PEBP1, APBA1, ALDOA, SERINC4, AMPD3, KITLG, ARFGEF2, MINDY1, SYTL1, VAPB, RNF170, ZNHIT1,
LETMD1, TAOK1, FKBP5, PTCD1, ZSCAN2, PIK3IP1, FBXO21, TJP2, ZNF664, SPICE1, NARF, COX4I1, ATP5PF, PHOX2A, FYCO1, KCTD2, OAF, BTG1, SERP1, TP53TG1, KRIT1, PIGU, SNRNP35, PIGQ, PIAS1,
SS18L1, AFMID, CHAD, CBFA2T2, AP1G2, CDK18, LATS2, LINC01003, RITA1, FBXO45, SUCLG2, APBB3, MARCKSL1, KDM2B, SUOX, CAMKK2, ZNF92, LINC00539, GSTK1, MGC72080, MZT2A, VASH2, BCDIN3D, TCFL5, ASH2L,
UST, XYLT2, PIANP, KDM7A, RGL2, ZNF394, GPCPD1, CSNK1D, GNB2, DYNC2I1, MTHFR, PIGT, ST6GALNAC2, TEN1-CDK3, ARL6IP4, YTHDF1, IL17RB, AP1S1, LOC100506469, RORA, ZNF564, RRAGD, LOC100288778, LINC01963, TNFRSF19,
UBALD2, HID1, HADH, TAB1, CASKIN1, GPER1, RPL23A, SBK1, ACOX1, BBS1, PYCR2, ONECUT2, TSPAN13, GNPDA1, CEACAM1
